Organism: Drosophila melanogaster
Source: Gene Ontology annotations
Aspect: biological process
Evidence codes: IMP mutant phenotype; ISS sequence or structural similarity

Genes annotated directly (3):
- CG30022 (uncharacterized protein): involved in, ISS
- shop (shopper): involved in, IMP PMID:38416643
- Sqor: involved in, ISS

GO term: sulfide oxidation
The chemical reactions and pathways resulting in the conversion of sufide to sulfite or sulfate.
Identifier: GO:0019418
Synonyms: hydrogen sulfide catabolic process; sulphide oxidation
Parent terms: is a sulfur compound metabolic process
